GO term: positive regulation of stress-activated protein kinase signaling cascade
Species: Homo sapiens
Database: Gene Ontology annotations
Description: Any process that activates or increases the frequency, rate or extent of signaling via the stress-activated protein kinase signaling cascade.
Identifier: GO:0070304
Synonyms: positive regulation of SAPK signaling pathway; positive regulation of stress-activated protein kinase signaling pathway; positive regulation of stress-activated protein kinase signalling pathway; up regulation of stress-activated protein kinase signaling pathway; up-regulation of stress-activated protein kinase signaling pathway; upregulation of stress-activated protein kinase signaling pathway
Parent terms: is a regulation of stress-activated protein kinase signaling cascade; is a positive regulation of intracellular signal transduction
Regulates: positively regulates stress-activated protein kinase signaling cascade
Child terms with annotated genes: positive regulation of stress-activated MAPK cascade (18)
Aspect: biological process
Evidence codes: IEA electronic annotation; ISS sequence or structural similarity

Genes annotated directly (1):
- CD36 (CD36 molecule (CD36 blood group)): involved in, ISS (part of positive regulation of skeletal muscle tissue regeneration); IEA

Further genes annotated to more specific terms (18):
MID1 INAVA PDCD10 CARD9 IL26 TAOK3 SCIMP IGFBP6 KLHDC10 MAPK8IP2 EIF2AK2 SEMA4C NOD2 ARL6IP5 STK25 TAOK1 TGFB2 TAOK2
